Relations of Homo sapiens PPARG in MSigDB transcription factor motif sets, through Pathway Commons

PPARG controls expression of ACOT8; ADGRA2; AGPS; AP1B1; APOM [PMID 16197558]; ASXL1; ATAT1; C1orf116; CCDC71; CNOT9; CNTFR; CSRNP3; CUTA; DNAJA2; EEF1B2; EMG1; ESRRA; GOLGA4; GRPEL1; HSD17B8; LYSMD1; MRPS28; NDUFS1; NOVA1; NR2C1.
PPARG controls expression of NR2F6; PAK4; PAX7; PPARGC1A [PMID 10643692, 10713165, 12563009, 12808457, 23201126, 23416000 and 10 more]; PPTC7; PRRX2; RPL27; RPRD1B; RTP3; SCNM1; SMYD5; SNRPF; SRSF6; SYT6; TBC1D22A; TP53BP1; TTI1; USP37; ZBTB40; ZIC4; ZSWIM3.
PPARG has its expression controlled by CBFA2T2; CBFA2T3; CEBPB [PMID 9065481, 11872672, 17011499, 19843474, 21425435, 23239344]; CEBPG; CUX1; FOXJ1; HNF1A; HNF4A; LEF1; MAFG; MAZ; NF1; NFE2L1; NFIL3; PAX2; POU2F1; RUNX1; SRF.